# Hantaan virus hypothetical protein

Organism: Homo sapiens
Source: Enrichr library Virus-Host PPI P-HIPSTer 2020
Set type: human proteins that interact, or are predicted to interact, with a virus or viral protein
Resource: http://phipster.org/

Genes (26):
SFN, MDM2, ELAVL1, TERF2, B2M, YWHAE, FN1, ITGA4, GRB2, CD8A, ATM, CTNNB1, SRC, SMAD3, ARRB2, YWHAG, VCAM1, TERF1, YWHAH, STAT3, YWHAB, BRCA1, STAT1, LILRB1, YWHAQ,
YWHAZ
